Transcription factor: NPAS2 (neuronal PAS domain protein 2)
Species: Homo sapiens
Database: ChEA3 tissue library, lung
Content: genes co-expressed with the factor in samples of this tissue

Co-expressed genes (300):
ETV4 SRC CPLX2 RP11-496I2.5 SH2D4A KIAA1549 MAP7 SMOC1 DUSP4 CSGALNACT1 ZNF579 NLN LRP8 QPCT RHPN2 NIPA1 KIFC3 SCARB1 PPP2R2C AIFM2 PGAM5 EARS2 CNNM1 SRXN1 PYGB
WDR72 TBX18 HOXC13 MRPS2 AKR1B10 DNAJA3 LGR4 BCAN AVEN GCNT3 GALNT13 TRIM16 NR0B1 PELP1 G6PD PAK4 SLC23A2 RP11-467I20.3 MAFG AKR1C3 DMAC2 FBXO17 SLC45A4 FIMP1 DNAJC8P1
NRCAM PRAG1 CPS1 CSNK2A1 AIFM1 MID1 ACCS SLC35B4 CAMK2A AKR1C2 EHBP1 RAB6D SNTG1 FAM131C ADAM3A HHIPL2 MAFK RP11-757O6.6 SLC7A11 CTDNEP1 HKDC1 CLN6 MYO1E GDA THTPA
SLC16A13 C2orf72 FA2H TRIM16L GNE SLC12A2 PSME4 RAD50 SQSTM1 P4HA3 TEKT3 CD99L2 RPH3AL SPATA20 ART4 ZC3H15 CH17-296N19.1 IDH1 TBXT CA12 PDE8A HOXB7 PDLIM5 SMYD5 UCK2
RRP12 NALF2 RNF215 SLC4A2 SLC4A11 DBNDD1 TAFA5 GABRB3 FBXL12 KDELR1 CNTNAP3 AGFG1 PHKA1 TMED3 RPL31P11 NPY4R STRA6 TNFRSF10B TESC C3orf49 ABCC2 ME1 ST6GAL2 COL4A6 RPSAP26
MGAT5B PCDHAC2 ABCC3 GTF3C2 ERMP1 NENF PLCD3 SEMA4G TBC1D8 ABCB6 PIR LTBR TMEM97 KIAA0319 SARS2 GSR PGD PIGO AMIGO2 ARSL EYA4 TSKU JAKMIP3 NQO1 OSGIN1
UGDH PCDHAC1 IGF1R PRKAA2 MAP2K6 CHCHD2P6 TWNK SACK1G MBTPS2 DNM1 PDIA6 THSD4 NPY4R2 SPIRE2 PMM2 TMEM144 GTPBP4 ABCC1 CNTNAP3P2 MSTO1 PAPPA NEFL SMOX CNTN1 DENND5B
ATIC TKT CYB5B RP11-392E22.9 GTPBP8 RP11-385D13.1 IGFL1P1 RP5-1099D15.1 MARK4 GRAMD1B KRT81 AP000281.1 ATP2A2 AL589743.1 RP5-862P8.2 CTD-2311M21.2 RP11-146E13.5 PFKP PDE10A CCT6B HR PCDHA11 MAP3K10 RP9 AHCY
RP11-64D22.5 DNAJC22 LA16C-60H5.7 RP11-254G11.1 CGREF1 ADGRG2 RASGRF2 SLC35F3 ARHGEF28 IGF2BP1 TYSND1 NME4 BAIAP2L2 GLCE GLP2R ENTPD6 ECEL1 RPP14 LONP1 HTR1D RP11-435I10.3 PLPP2 HSPA9 SELENOI TMEM132A
FAM221B PRYP1 CTBP2 RCCD1 MUC5B HSPE1P3 SLC39A14 MTMR1 PRYP3 IER5L SNORC CTD-2104P17.1 SLC16A4 DDRGK1 MISP HACD1 COASY MRPS16 TFAP2A SLC6A6 TCEA1P3 RAD51 TNFRSF1A CDC25B SLC5A6
MRM1 WNT7B CTC-543D15.1 RP11-302I18.1 THSD7A SLC22A5 LAMA5 URI1 CLUH BASP1 MNT GULP1 RPS16 GSK3A MGST1 MAGEB2 HOXB8 TOM1L1 G6PC3 CYP4F11 KCTD15 DNER VDAC1 B4GALNT1 PAQR5
ANKRD52 AKR1C1 MOCOS ASIC3 RBCK1 TRAP1 IGFBP1 COX15 RASSF10 SAMD4B GLIS3 GRAMD1A AC112229.1 RMND5B SLC1A5 FBXW10B OCRL PRXL2A LHX4 KRT83 VSIG10L SLC15A5 PTGR1 MTCL1 CYP24A1
